# asymmetric mitochondrial aggregation

Organism: Schizosaccharomyces pombe
Source: PomBase single-locus phenotype annotations

An abnormal intracellular mitochondrion distribution phenotype observed in the vegetative growth phase of the life cycle in which mitochondria cluster together more than normal with a cluster distal to only one side of the nucleus.

Genes whose perturbation gives this phenotype (4):
- atb2 (tubulin alpha 2): ban5-4 (unknown, Not assayed or wild type, microscopy) PMID:8876193
- yta12 (m-AAA protease Yta12): yta12delta (deletion, microscopy) PMID:35820914
- nda3 (beta-1 tubulin): nda3-KM311 (amino_acid_mutation, Not assayed or wild type, microscopy) PMID:8876193; nda3-KM311 (amino_acid_mutation, Not assayed or wild type, microscopy) PMID:19373772
- msp1 (dynamin family GTPase Msp1): msp1delta (deletion, microscopy) PMID:35820914

Identifier: FYPO:0003811
Synonyms: asymmetric mitochondrial aggregation during vegetative growth
Parent terms: is a mitochondrial aggregation
Child terms with annotated genes: asymmetric mitochondrial aggregation at old end (1)
